abnormal renal plasma flow rate
Mus musculus, Mouse Genome Informatics, Mammalian Phenotype annotations of single-gene genotypes

deviation from the normal volume of plasma passing through the kidney per unit time

Identifier: MP:0005524
Parent terms: is a abnormal blood flow velocity; is a abnormal kidney physiology
Child terms with annotated genes: increased renal plasma flow rate (4); decreased renal plasma flow rate (5)

Genes whose perturbation gives this phenotype (1):
- Slc14a2 (solute carrier family 14 (urea transporter), member 2): Slc14a2<tm1Raf>/Slc14a2<tm1Raf> PMID:15829709

Further genes annotated to more specific terms (8):
- Agt (angiotensinogen)
- Agtr2 (angiotensin II receptor, type 2)
- Col2a1 (collagen, type II, alpha 1)
- Cybb (cytochrome b-245, beta polypeptide)
- Mas1 (MAS1 proto-oncogene, G protein-coupled receptor)
- Ptger3 (prostaglandin E receptor 3 (subtype EP3))
- Rgs4 (regulator of G-protein signaling 4)
- Tns1 (tensin 1)
